alcoholic pancreatitis
Homo sapiens, Alliance of Genome Resources disease annotations

Acute or chronic INFLAMMATION of the PANCREAS due to excessive ALCOHOL DRINKING. Alcoholic pancreatitis usually presents as an acute episode but it is a chronic progressive disease in alcoholics.

Identifier: DOID:4988
Parent terms: is a pancreatitis; is a Alcohol-Related Disorders
Evidence codes: IAGP association of genotype and phenotype; IDA direct assay; IEP expression pattern

Associated genes (5):
- CA2 (carbonic anhydrase 2): implicated, IDA PMID:15831920
- CCK (cholecystokinin): marker, IEP PMID:11185710
- CFTR (CF transmembrane conductance regulator): implicated, IAGP PMID:26089335
- UGT1A7 (UDP glucuronosyltransferase family 1 member A7): implicated, IAGP PMID:12806614
- VWF (von Willebrand factor): marker, IEP PMID:30214418
